Organism: Mus musculus
Source: MSigDB 2026.2.Mm, Mammalian Phenotype Ontology

Members (47):
- Wdr4 (WD repeat domain 4)
- Postn (periostin, osteoblast specific factor)
- Lncpint (long non-protein coding RNA, Trp53 induced transcript)
- Notch2 (notch 2)
- Il11 (interleukin 11)
- Ghrhr (growth hormone releasing hormone receptor)
- Col10a1 (collagen, type X, alpha 1)
- Runx2 (runt related transcription factor 2)
- Kl (klotho)
- Umod (uromodulin)
- Cyp19a1 (cytochrome P450, family 19, subfamily a, polypeptide 1)
- Fshr (follicle stimulating hormone receptor)
- Fgfr3 (fibroblast growth factor receptor 3)
- Phex (phosphate regulating endopeptidase homolog, X-linked)
- Itgb2 (integrin beta 2)
- Slc39a13 (solute carrier family 39 (metal ion transporter), member 13)
- Cisd2 (CDGSH iron sulfur domain 2)
- Snx10 (sorting nexin 10)
- Phospho1 (phosphatase, orphan 1)
- Pax8 (paired box 8)
- Ankrd11 (ankyrin repeat domain 11)
- Ibsp (integrin binding sialoprotein)
- Irs1 (insulin receptor substrate 1)
- Vdr (vitamin D (1,25-dihydroxyvitamin D3) receptor)
- Pappa (pregnancy-associated plasma protein A)
- Pbx4 (pre B cell leukemia homeobox 4)
- Twsg1 (twisted gastrulation BMP signaling modulator 1)
- Esr1 (estrogen receptor 1 (alpha))
- Slc24a3 (solute carrier family 24 (sodium/potassium/calcium exchanger), member 3)
- Ccn2 (cellular communication network factor 2)
- Tshr (thyroid stimulating hormone receptor)
- Ncoa1 (nuclear receptor coactivator 1)
- Ebf2 (early B cell factor 2)
- Prdm5 (PR domain containing 5)
- Runx3 (runt related transcription factor 3)
- Chsy1 (chondroitin sulfate synthase 1)
- Abcb4 (ATP-binding cassette, sub-family B member 4)
- Bmncr (bone marrow associated noncoding RNA)
- Cyp27b1 (cytochrome P450, family 27, subfamily b, polypeptide 1)
- Lrp5 (low density lipoprotein receptor-related protein 5)
- Ppard (peroxisome proliferator activator receptor delta)
- Arhgap1 (Rho GTPase activating protein 1)
- Ppib (peptidylprolyl isomerase B)
- Gulo (gulonolactone (L-) oxidase)
- Inpp4b (inositol polyphosphate-4-phosphatase, type II)
- Mpzl3 (myelin protein zero-like 3)
- Clec11a (C-type lectin domain family 11, member a)

Gene set: MP_DECREASED_BONE_MINERAL_DENSITY_OF_FEMUR
reduction in the quantitative measurment value of mineral content of bone in the long bone of the thigh
Exact source: MP:0020010
